# X chromosome

Organism: Bos taurus
Source: Gene Ontology annotations
Aspect: cellular component
Evidence codes: IEA electronic annotation; ISS sequence or structural similarity

The sex chromosome present in both sexes of species in which the male is the heterogametic sex. Two copies of the X chromosome are present in each somatic cell of females and one copy is present in males.

Genes annotated directly (3):
- PCGF3 (polycomb group ring finger 3): colocalizes with, ISS; IEA
- SIN3B (SIN3 transcription regulator family member B): located in, IEA
- PCGF5 (polycomb group ring finger 5): colocalizes with, ISS

Further genes annotated to more specific terms (3):
LRIF1, MACROH2A1, SMCHD1

Identifier: GO:0000805
Parent terms: is a sex chromosome
Child terms with annotated genes: Barr body (3)
